regulation of vascular wound healing
Homo sapiens, miEAA, miRPathDB GO Biological process mature

microRNAs (1):
hsa-miR-224-5p
